mesonephric epithelium development
Sus scrofa, Gene Ontology annotations

The process whose specific outcome is the progression of an epithelium in the mesonephros over time, from its formation to the mature structure. An epithelium is a tissue that covers the internal or external surfaces of an anatomical structure.

Identifier: GO:0072163
Parent terms: is a kidney epithelium development; part of mesonephros development
Child terms with annotated genes: mesonephric tubule development (33)
Aspect: biological process
Evidence codes: IEA electronic annotation; ISS sequence or structural similarity

Genes annotated directly (1):
- FGF1 (fibroblast growth factor 1): involved in, IEA; ISS

Further genes annotated to more specific terms (32):
- ARG2 (arginase 2)
- BMP2 (bone morphogenetic protein 2)
- BMP7 (bone morphogenetic protein 7)
- CER1 (cerberus 1, DAN family BMP antagonist)
- CRLF1 (cytokine receptor like factor 1)
- FOXD1 (forkhead box D1)
- FOXJ1 (forkhead box J1)
- GATA3 (GATA binding protein 3)
- GDNF (glial cell derived neurotrophic factor)
- GPC3 (glypican 3)
- GREM1 (gremlin 1, DAN family BMP antagonist)
- HES1 (hes family bHLH transcription factor 1)
- HS3ST3A1 (heparan sulfate-glucosamine 3-sulfotransferase 3A1)
- HS3ST3B1 (heparan sulfate-glucosamine 3-sulfotransferase 3B1)
- KIF26B (kinesin family member 26B)
- LHX1 (LIM homeobox 1)
- OSR1 (odd-skipped related transcription factor 1)
- PAX2 (paired box 2)
- PKD1 (polycystin 1, transient receptor potential channel interacting)
- ROBO2 (roundabout guidance receptor 2)
- SFRP1 (secreted frizzled related protein 1)
- SLIT2 (slit guidance ligand 2)
- SMAD2 (SMAD family member 2)
- SMAD5 (SMAD family member 5)
- SMAD6 (SMAD family member 6)
- SMAD7 (SMAD family member 7)
- SOX9 (SRY-box transcription factor 9)
- TCF21 (transcription factor 21)
- TGFB1 (transforming growth factor beta 1)
- TMEM59L (transmembrane protein 59 like)
- WNT11 (Wnt family member 11)
- WT1 (WT1 transcription factor)
